SETBP1 (SET binding protein 1)
Homo sapiens, ChEA3 tissue library, lung

Content: genes co-expressed with the factor in samples of this tissue

Co-expressed genes (300):
TCF4, UTRN, CACNA1C, HMCN1, MACF1, DOP1A, PPP1R12B, KMT2C, AFF1, MYCBP2, PREX2, ITPR1, BAZ2B, BLTP1, ABCA6, LAMA2, CHD6, COL6A6, VPS13D, NFIB, RALGAPA2, TSHZ2, EP300, MED13L, IGSF10,
RAPGEF5, SYNE1, STARD9, GUCY1A2, SPG11, UBN2, HERC1, ITGA8, COL14A1, DYRK1A, ZEB2, KAT6B, SHROOM4, NKTR, SETD2, DMTF1, SMAD4, DOCK4, ASH1L, PLXDC2, AKAP11, SORBS1, MRTFB, TUT4, ZNF423,
TRANK1, BMPR2, MAST4, TACC1, GAB1, HIVEP1, SCN7A, TNRC6C, MYH11, ARID1B, AKAP9, NHSL2, HIPK3, ZNF704, MYH10, PRDM6, JMJD1C, HECTD4, RP11-1023L17.1, KIDINS220, PCM1, DDX17, PLXNA2, ZMYM2, SPON1,
ROBO2, ELK4, PLEKHG1, KMT2D, DCHS1, MARF1, SPEN, INSR, BRAF, TNRC6B, TANC1, WDFY3, MAML2, MCF2L, CH17-472G23.4, FCHSD2, NFIA, ZBTB37, BPTF, PRDM2, NKD1, ZNF532, AFDN, SLIT3, NFASC,
DMXL1, RP11-274B21.1, SMARCA2, RUNX1T1, CCDC102B, PHC3, NPIPB5, ABI3BP, SDK1, RNF180, LIFR, PCDH17, DGKH, FAM13C, WNK1, SYNPO2, PARD3B, RBM5, KMT2A, GAS7, NPIPB4, TET2, SESN3, GARRE1, TNS1,
RC3H1, SETX, DDX6, CHD9, PTPRD, AEBP1, ABCA8, RBMS3, PHIP, N4BP2L2, SEMA6A, PHF3, ADGRB3, AKAP13, FAT4, TTN, SCAF8, WDFY4, ZC3H11A, KLHL3, BRWD1, ZBTB44, NR2C2, SNED1, MPDZ,
UBR2, SCAF11, ANKRD6, BRD10, LSAMP, PARP14, KCTD12, ABCA5, GOLGB1, SENP6, SH3D19, A2M, CFLAR, CD93, IGF1, TTC28, DOCK9, FREM1, RBM26, RERE, DAAM2, ARHGEF12, TNXB, ARHGEF7, RUFY3,
RGL1, ZBTB40, ALMS1, ARHGAP31, CLASP2, CIITA, SPATA6, CHD2, FRY, SOS1, NAIP, TULP4, CREBBP, TMEM14EP, KANSL1L, NUMA1, NOTCH1, ANGPTL1, SNX29, FMNL3, PIK3C2B, ATXN1, SORBS2, PTPRB, PDLIM3,
HELZ, KANSL1, LRCH1, MTR, ATM, TGFB3, PBRM1, NR3C2, DPYSL2, ANK2, LATS1, VPS13C, XRN1, SMOC2, MEF2A, SON, ZNF407, PGR, ATG2B, PTPRG, ITGA9, NHSL1, COBLL1, RASL12, PDZD2,
PIEZO2, RGS5, KDR, SMG1P1, BICRAL, NCOA1, ECM2, MDM4, HYDIN2, UNC13B, ZNF33A, MECOM, APBB2, DMD, ABCA10, ITPR2, PLEKHH2, NYNRIN, ZNF292, OBSCN, MXRA5, LRRC37A4P, STAB1, SLC22A23, COL21A1,
SPARCL1, EPB41, UNC5C, PGAP1, KDM7A, CNTRL, POGZ, LPP, DST, COL6A5, LAMA4, DIPK2B, CDH23, FXYD6, CCDC186, GPRASP1, DIAPH2, NBPF19, PEG3, ZNF91, ARID1A, KIF26B, FHL5, PRUNE2, SOX5,
WDR91, TP53INP1, KIAA1217, BMP5, SP1, FILIP1, BMP2K, SLIT2, SIK2, DICER1, MDN1, GRK3, HECW2, DNAAF9, SZT2, MAGI1, PATJ, PURA, PRRC2C, ZNF608, FGD4, RREB1, AXIN2, CEP350, FBXW7
